Organism: Canis lupus familiaris
Source: Gene Ontology annotations
Aspect: cellular component
Evidence codes: IEA electronic annotation

Genes annotated directly (1):
- ALDH1A1 (aldehyde dehydrogenase 1 family member A1): is active in, IEA

GO term: mucus layer
An extracellular region part that consists of a protective layer of mucus secreted by epithelial cells lining tubular organs of the body such as the colon or secreted into fluids such as saliva. Mucus is a viscous slimy secretion consisting of mucins (i.e. highly glycosylated mucin proteins) and various inorganic salts dissolved in water, with suspended epithelial cells and leukocytes.
Identifier: GO:0070701
Synonyms: mucous; mucous layer; mucus
Parent terms: is a cellular anatomical structure; part of extracellular region
